hydroxymethylglutaryl-CoA reductase (NADPH) activity
Sus scrofa, Gene Ontology annotations

Catalysis of the reaction: (R)-mevalonate + CoA + 2 NADP+ = (S)-3-hydroxy-3-methylglutaryl-CoA + 2 H+ + 2 NADPH.

Identifier: GO:0004420
Parent terms: is a oxidoreductase activity, acting on the CH-OH group of donors, NAD or NADP as acceptor
Aspect: molecular function
Evidence codes: IBA biological aspect of ancestor; IEA electronic annotation; ISS sequence or structural similarity

Genes annotated directly (1):
- HMGCR (3-hydroxy-3-methylglutaryl-CoA reductase): enables, IEA; IBA; ISS
